Metastatic Malignant Neoplasm To Brain
Homo sapiens, Harmonizome dataset DisGeNET Gene-Disease Associations

Link: https://www.disgenet.org/browser/0/1/0/C0220650
Set type: disease
Association: gene-disease associations curated from genetic association studies
Measurement: genetic association by data aggregation from genome-wide association and other genetic association studies

Genes (362):
ABL1, ABL2, ACKR3, ACOX1, ACTB, ACTN4, ACVRL1, ADAM8, ADAM9, AFP, AKR1B10, AKT1, AKT3, ALB, ALK, ANGPT2, ANGPTL4, ANXA1, APC, AQP1, AQP4, AR, AREG, ARR3, ATG10,
ATG12, ATG16L1, AURKA, AVP, AXIN2, AXL, AZIN2, BARD1, BAX, BCL2, BCL6, BDNF, BID, BMI1, BRAF, BRCA1, BRCA2, BRMS1, BRMS1L, BST2, BTG3, CA1, CACNA1H, CALCR, CALR,
CAP1, CASR, CAV1, CAVIN3, CCL16, CCL17, CCL2, CCL28, CCL7, CCR2, CCR4, CCT3, CD24, CD274, CD34, CD38, CD44, CD68, CD74, CDH1, CDH2, CDK4, CDKN2A, CEACAM3, CEACAM5,
CEACAM7, CEMIP, CHEK1, CHPT1, CLDN1, CLDN5, CLDN7, CLSPN, COL11A2, COL18A1, COMMD3-BMI1, COX8A, CREB1, CRP, CSF2, CST3, CSTA, CTLA4, CTNNB1, CX3CR1, CXADR, CXCL12, CXCL8, CXCR3, CXCR4,
CYP19A1, CYREN, DAP, DAPK1, DCX, DDX53, DHDDS, DNMT1, DNMT3A, DSC2, DUSP6, DVL1, DVL3, EGF, EGFR, EGR1, ELAVL2, EML4, ENO2, EPHA2, EPHB2, ERBB2, ERBB3, ERBB4, ERCC1,
ESR1, ETV1, EZH2, FABP7, FASN, FGFR1, FGFR2, FGFR4, FHIT, FLT1, FOLH1, FOXA1, FOXC1, FOXO1, FOXP3, FUT1, FUT4, FZR1, GABPA, GAD1, GADL1, GAP43, GAS6, GBP1, GDE1,
GFAP, GJA1, GLI2, GM2A, GRIA3, GYPA, H6PD, HAS2, HERC5, HIF1A, HK2, HP, HPSE, HSP90B1, HSPG2, HTR2A, HUWE1, HYAL1, IGF1, IGFBP3, IGFBP6, IL2, IL23A, IL6ST, IMP3,
IMPACT, INHBC, ITGB3, JAK2, KCNMA1, KDR, KIF5B, KISS1, KIT, KLC1, KLF4, KRAS, KRT13, L1CAM, LAMC2, LDHA, LILRB1, LOC102724428, LOX, LPAR6, LPCAT1, LYPD1, MAN1A1, MAP1LC3B, MAP2K4,
MAP2K7, MAPK1, MAPK8IP2, MAPT, MARCHF1, MC1R, MELTF, MET, MFSD2A, MGMT, MIP, MLC1, MLLT11, MLST8, MMP1, MMP14, MMP19, MMP2, MMP3, MMP7, MMP9, MRI1, MSH2, MSLN, MSN,
MST1R, MT-CO2, MTDH, MTOR, MTSS1, MTTP, MYC, NES, NEU1, NEURL1, NFE2L2, NGFR, NKX2-1, NOTCH1, NOTCH3, NR1I3, NRAS, NRF1, NRG1, NTN1, NTRK1, PAEP, PARP1, PAX3, PCBD2,
PCDH7, PDCD1, PDCD1LG2, PDGFRB, PDK1, PDZRN4, PGR, PIK3CA, PIK3CB, PIK3CD, PIK3CG, PKNOX1, PLEKHA5, PLG, PLK1, PLXND1, PPARG, PPIA, PRAME, PRKAR1A, PRKCA, PROX1, PSG2, PTEN, PTGS2,
PTHLH, PTPN22, PTX3, QTRT1, RAC1, RAD51, RAF1, RASA1, RASD2, RASSF1, RASSF2, RASSF6, RB1CC1, RET, RGS6, ROBO1, ROS1, RPL17, RPL23, RRAD, RRM1, S100A16, S100B, S1PR3, SDC1,
SELE, SERPINA5, SERPINB2, SERPINI1, SGSM3, SH3BP4, SH3RF3, SIK1, SIRT1, SLC2A3, SLC5A5, SLC6A8, SLIT2, SLPI, SMAD3, SMAD6, SMARCA2, SMS, SMUG1, SNAI1, SOCS1, SPG7, SPOCK1, SPP1, ST6GALNAC5,
STAT3, STK11, TAFAZZIN, TAGLN2, TAT, TERT, TG, TGFA, TGFB1, TLR9, TNF, TNFRSF12A, TNFSF10, TOP1, TOP2A, TOPBP1, TP53, TP63, TPI1, TPM3, TPR, TRIM13, TRPA1, TTF1, TUBB3,
UBL5, UGT1A1, USP14, USP4, VASH1, VCAM1, VEGFA, VWA8, ZEB1, ZEB2, ZFP36, ZHX2
